# Femoral artery occlusion

Organism: Homo sapiens
Source: DisGeNET, all sources
Class: Disease or Syndrome

Score below 0.1, mostly text-mined (12):
TRPA1, ANGPT1, ANGPT2, F2RL1, GJA5, CCL2, TNF, TNFRSF1A, TP53, EGLN1, STAP2, MIR100

UMLS: C0948249
